GO term: meiotic chromosome segregation
Species: Xenopus tropicalis
Database: Gene Ontology annotations
Description: The process in which genetic material, in the form of chromosomes, is organized into specific structures and then physically separated and apportioned to two or more sets during M phase of the meiotic cell cycle.
Identifier: GO:0045132
Parent terms: is a nuclear chromosome segregation; is a meiotic cell cycle process; part of meiotic nuclear division
Child terms with annotated genes: male meiosis chromosome segregation (2); homologous chromosome segregation (27); meiotic chromosome separation (2); meiotic metaphase chromosome alignment (1); meiotic spindle assembly (1)
Aspect: biological process
Evidence codes: IEA electronic annotation

Genes annotated directly (2):
- sgo2p: acts upstream of or within, IEA
- sgo1 (shugoshin 1): acts upstream of or within, IEA

Further genes annotated to more specific terms (29):
- iho1 (interactor of HORMAD1 1)
- m1ap (meiosis 1 associated protein)
- six6os1 (six6 opposite strand transcript 1)
- XB5905938 (provisional ortholog of PTTG1 regulator of sister chromatid separation, securin)
- LOC116408313 (protein TASOR-like)
- syce3 (synaptonemal complex central element protein 3)
- tex15 (testis expressed 15, meiosis and synapsis associated)
- mei4 (meiosis-specific 4 homolog (S. cerevisiae))
- majin (membrane anchored junction protein)
- tex11 (testis expressed 11)
- terb1 (telomere repeat binding bouquet formation protein 1)
- fancd2 (FA complementation group D2)
- c4h1orf146 (chromosome 4 C1orf146 homolog)
- ndc80 (NDC80 kinetochore complex component)
- hormad1 (HORMA domain containing 1)
- rnf212b (ring finger protein 212B)
- syce2 (synaptonemal complex central element protein 2)
- syce1 (synaptonemal complex central element protein 1)
- trip13 (thyroid hormone receptor interactor 13)
- spata22 (spermatogenesis associated 22)
- terb2 (telomere repeat binding bouquet formation protein 2)
- kash5 (KASH domain containing 5)
- rnf212 (ring finger protein 212)
- espl1 (extra spindle pole bodies like 1, separase)
- sgo2 (shugoshin 2)
- cenpc (centromere protein C)
- psmc3ip (PSMC3 interacting protein)
- sycp1 (synaptonemal complex protein 1)
- msh5 (mutS homolog 5)
